SFRP1
Homo sapiens, Harmonizome dataset Pathway Commons Protein-Protein Interactions

secreted frizzled-related protein 1. This gene encodes a member of the SFRP family that contains a cysteine-rich domain homologous to the putative Wnt-binding site of Frizzled proteins. Members of this family act as soluble modulators of Wnt signaling; epigenetic silencing of SFRP genes leads to deregulated activation of the Wnt-pathway which is associated with cancer. This gene may also be involved in determining the polarity of photoreceptor cells in the retina. [provided by RefSeq, Sep 2009] (NCBI Entrez Gene Database, 6422)

Link: http://www.ncbi.nlm.nih.gov/gene/6422
Set type: interacting protein
Association: protein-protein associations from low-throughput or high-throughput protein-protein interaction data
Measurement: association by data aggregation

Genes (23):
FZD6, NHSL3, PPP1CA, PPP1CC, WNT1, WNT10A, WNT10B, WNT11, WNT16, WNT2, WNT2B, WNT3, WNT3A, WNT4, WNT5A, WNT5B, WNT6, WNT7A, WNT7B, WNT8A, WNT8B, WNT9A, WNT9B
